monocarboxylic acid transport
Homo sapiens, Harmonizome dataset GO Biological Process Annotations 2015

The directed movement of monocarboxylic acids into, out of or within a cell, or between cells, by means of some agent such as a transporter or pore. (Gene Ontology, GO_0015718)

Link: http://amigo.geneontology.org/amigo/term/GO:0015718
Set type: biological process

Genes (109):
ABCB11, ABCC2, ABCC3, ABCD1, ACACA, ACACB, ACE, ACSL1, ACSL3, ACSL4, ACSL6, AKR1C1, AKR1C4, ALB, ANXA1, APBA1, APOE, AQP8, AQP9, ATP8B1, BAAT, BDKRB2, CACNA1A, CACNB4, CD36,
CPT1A, CPT1B, CPT2, CROT, DRD2, DRD3, DRD4, EMB, FABP1, FABP3, FABP6, GOT2, KISS1R, LCN1, LCN12, MFSD2A, MIP, MPC1, MPC1L, MPC2, NHERF1, NMB, NMUR2, PDZK1, PLA2G1B,
PLA2G4A, PLA2G4F, PLA2G5, PLIN2, PNPLA8, PPARA, PPARD, PPARG, PRKAA2, PRKAB2, PRKAG2, SLC10A1, SLC10A2, SLC10A3, SLC10A4, SLC10A5, SLC10A6, SLC16A1, SLC16A11, SLC16A12, SLC16A13, SLC16A14, SLC16A2, SLC16A3, SLC16A4,
SLC16A5, SLC16A6, SLC16A7, SLC16A8, SLC16A9, SLC1A4, SLC22A13, SLC22A16, SLC22A4, SLC22A5, SLC22A9, SLC25A17, SLC25A20, SLC26A6, SLC27A1, SLC27A2, SLC27A4, SLC27A5, SLC27A6, SLC32A1, SLC51A, SLC51B, SLC5A6, SLC6A1, SLC6A11,
SLC6A12, SLC6A13, SLCO1A2, SLCO1B1, SLCO1B3, SLCO2A1, SPX, STARD10, TRPC4
